Organism: Homo sapiens
Source: Harmonizome dataset TISSUES Text-mining Tissue Protein Expression Evidence Scores
Set type: tissue
Association: protein-tissue associations from automated text-mining of biomedical literature
Measurement: association by text-mining

Genes (19):
- OVGP1 (oviductal glycoprotein 1)
- NOD1 (nucleotide binding oligomerization domain containing 1)
- TLR3 (toll like receptor 3)
- ADM (adrenomedullin)
- CXCL16 (C-X-C motif chemokine ligand 16)
- MYD88 (MYD88 innate immune signal transduction adaptor)
- IRF3 (interferon regulatory factor 3)
- NOD2 (nucleotide binding oligomerization domain containing 2)
- TLR2 (toll like receptor 2)
- TLR5 (toll like receptor 5)
- PTGES (prostaglandin E synthase)
- HSPA8 (heat shock protein family A (Hsp70) member 8)
- PGR (progesterone receptor)
- TGFB2 (transforming growth factor beta 2)
- CYP2B6 (cytochrome P450 family 2 subfamily B member 6)
- GAPDH (glyceraldehyde-3-phosphate dehydrogenase)
- ESR2 (estrogen receptor 2)
- CALCA (calcitonin related polypeptide alpha)
- ESR1 (estrogen receptor 1)

Set: oviduct epithelial cell line
